# antennal lobe glomerulus VL1

Organism: Drosophila melanogaster
Source: FlyBase phenotype annotations (phenotypic class, or the anatomical structure affected)

Ventro-lateral glomerulus of the adult antennal lobe. It lies in the ventrolateral corner of the antennal lobe ventrolateral to glomerulus VA5 and ventromedial to the anterior compartment of glomerulus VL2.

Genes whose perturbation gives this phenotype (2):
- Drl-2 (Derailed 2): Drl-2<E124> PMID:19369566
- mam (mastermind): mam<k1514> PMID:17220884

Identifier: FBbt:00003954
Synonyms: antennal glomerulus VL1
Parent terms: is a adult olfactory antennal lobe glomerulus; is a adult hygrosensory antennal lobe glomerulus
